ensheathment of neurons (GO:0007272)
Drosophila melanogaster, FlyEnrichr library GO Biological Process GeneRIF Predicted zscore

Set type: genes predicted for the term from their co-expression with genes already linked to it

Genes (85):
- 18w (18 wheeler)
- Ace (Acetylcholine esterase)
- Actbeta (Activin-beta)
- Aplip1 (APPL-interacting protein 1)
- Appl (beta amyloid protein precursor-like)
- beta-Spec (beta Spectrin)
- brp (bruchpilot)
- Cad96Ca (Cadherin 96Ca)
- Cadps (Calcium-dependent secretion activator)
- CaMKII (Calcium/calmodulin-dependent protein kinase II)
- chn (charlatan)
- Cirl (Calcium-independent receptor for alpha-latrotoxin)
- comt (comatose)
- Cow (Carrier of Wingless)
- crb (crumbs)
- Dab (Disabled)
- dally (division abnormally delayed)
- Dll (Distal-less)
- Dscam2 (Down syndrome cell adhesion molecule 2)
- ed (echinoid)
- Egfr (Epidermal growth factor receptor)
- emc (extra macrochaetae)
- Eph (Eph receptor tyrosine kinase)
- esn (espinas)
- Fas3 (Fasciclin 3)
- fng (fringe)
- futsch (futsch)
- fwe (flower)
- fz2 (frizzled 2)
- Ggamma1 (G protein gamma subunit 1)
- gogo (golden goal)
- hbs (hibris)
- hth (homothorax)
- Inx2 (Innexin 2)
- Khc-73 (Kinesin heavy chain 73)
- lap (like-AP180)
- Lar (Leukocyte-antigen-related-like)
- ltl (larval translucida)
- Mhcl (Myosin heavy chain-like)
- miple1 (midkine and pleiotrophin 1)
- Nep3 (Neprilysin 3)
- ninaB (neither inactivation nor afterpotential B)
- noc (no ocelli)
- Nrg (Neuroglian)
- Nrx-1 (Neurexin 1)
- nSyb (neuronal Synaptobrevin)
- nwk (nervous wreck)
- ogre (optic ganglion reduced)
- pan (pangolin)
- PKD (Protein Kinase D)
- PlexB (Plexin B)
- Pur-alpha (Purine-rich binding protein-alpha)
- qvr (quiver)
- Rab3 (Rab3)
- repo (reversed polarity)
- rg (rugose)
- robo3 (roundabout 3)
- sano (serrano)
- sas (stranded at second)
- Schip1 (Schwannomin interacting protein 1)
- sdt (stardust)
- Sema2b (Semaphorin 2b)
- Shal (Shaker cognate l)
- shi (shibire)
- sick (sickie)
- Sik2 (Salt-inducible kinase 2)
- sinu (sinuous)
- stan (starry night)
- stmA (stambha A)
- Syn (Synapsin)
- Syt1 (Synaptotagmin 1)
- Syt4 (Synaptotagmin 4)
- Tace (tace)
- TBPH (TAR DNA-binding protein-43 homolog)
- Ten-a (Tenascin accessory)
- TfAP-2 (Transcription factor AP-2)
- ths (thisbe)
- Toll-7 (Toll-7)
- unc-104 (uncoordinated-104)
- unc-13 (unc-13)
- unc79 (uncoordinated 79)
- vari (varicose)
- wit (wishful thinking)
- wnd (wallenda)
- Zyx (Zyxin)
